Organism: Rattus norvegicus
Source: Rat Genome Database disease ontology annotations
Evidence codes: ISO sequence orthology; ISS sequence or structural similarity

Genes annotated directly (6):
- Abca4 (ATP binding cassette subfamily A member 4): ISO from CTD PMID:29207047
- Cyp4v3 (cytochrome P450, family 4, subfamily v, polypeptide 3): ISO from ClinVar PMID:15042513
- Kif11 (kinesin family member 11): ISO from ClinVar PMID:25741868
- Lrp5 (LDL receptor related protein 5): ISO from ClinVar PMID:11719191; ISO from CTD PMID:29207047; ISS from MouseDO
- Tspan12 (tetraspanin 12): ISO from ClinVar PMID:25250762; ISS from MouseDO
- Znf408 (zinc finger protein 408): ISO from ClinVar

Genes annotated directly: ISS from MouseDO (5):
Ctnnb1, Cdh5, Capsl, Ndp, Fzd4

Further genes annotated to more specific terms (1):
Prss23

Disease: exudative vitreoretinopathy
A retinal vascular disease characterized by the prevention of blood vessel formation at the edges of the retina and the hemorrhage of the blood vessels in the retina.
Identifier: DOID:0050535
Synonyms: familial exudative vitreoretinopathy; FEVR
Parent terms: is a retinal vascular disease; is a Hereditary Eye Diseases; is a Eye Abnormalities
Child terms with annotated genes: exudative vitreoretinopathy 7 (1); exudative vitreoretinopathy 5 (1); exudative vitreoretinopathy 6 (1); exudative vitreoretinopathy 4 (1); exudative vitreoretinopathy 1 (4); X-linked exudative vitreoretinopathy 2 (1)
